GO term: positive regulation of synaptic transmission, glutamatergic
Species: Bos taurus
Database: Gene Ontology annotations
Description: Any process that activates, maintains or increases the frequency, rate or extent of glutamatergic synaptic transmission, the process of communication from a neuron to another neuron across a synapse using the neurotransmitter glutamate.
Identifier: GO:0051968
Synonyms: up regulation of synaptic transmission, glutamatergic; up-regulation of synaptic transmission, glutamatergic; upregulation of synaptic transmission, glutamatergic
Parent terms: is a positive regulation of synaptic transmission; is a regulation of synaptic transmission, glutamatergic
Regulates: positively regulates synaptic transmission, glutamatergic
Aspect: biological process
Evidence codes: IBA biological aspect of ancestor; IEA electronic annotation; ISS sequence or structural similarity

Genes annotated directly (3):
- CCL2 (chemokine (C-C motif) ligand 2): involved in, ISS
- NLGN2 (neuroligin 2): involved in, IEA
- RELN (reelin): involved in, IEA

Genes annotated directly: involved in, IBA (6):
CACNG4, CACNG3, NPS, CACNG7, CACNG8, CACNG5
